Organism: Drosophila melanogaster
Source: FlyEnrichr library GO Biological Process GeneRIF
Set type: genes linked to the term through PubMed papers that mention both

Genes (9):
hh, sdt, Tre1, FoxL1, crb, Trl, kug, Tlk, Mdr49

Gene list: germ cell migration (GO:0008354)
